Organism: Homo sapiens
Source: Harmonizome dataset HMDB Metabolites of Enzymes
Set type: metabolite
Association: protein-metabolite associations by manual literature curation
Measurement: association by literature curation

Genes (30):
- APOC2 (apolipoprotein C2)
- CEL (carboxyl ester lipase)
- CES1 (carboxylesterase 1)
- CPT1A (carnitine palmitoyltransferase 1A)
- CPT1B (carnitine palmitoyltransferase 1B)
- CPT2 (carnitine palmitoyltransferase 2)
- DGAT1 (diacylglycerol O-acyltransferase 1)
- DGAT2 (diacylglycerol O-acyltransferase 2)
- GPAT3 (glycerol-3-phosphate acyltransferase 3)
- LIPA (lipase A, lysosomal acid type)
- LIPC (lipase C, hepatic type)
- LIPE (lipase E, hormone sensitive type)
- LIPF (lipase F, gastric type)
- LIPG (lipase G, endothelial type)
- LPL (lipoprotein lipase)
- MGLL (monoglyceride lipase)
- MOGAT1 (monoacylglycerol O-acyltransferase 1)
- MOGAT2 (monoacylglycerol O-acyltransferase 2)
- MOGAT3 (monoacylglycerol O-acyltransferase 3)
- MTTP (microsomal triglyceride transfer protein)
- P4HB (prolyl 4-hydroxylase subunit beta)
- PLB1 (phospholipase B1)
- PLIN4 (perilipin 4)
- PNLIP (pancreatic lipase)
- PNLIPRP1 (pancreatic lipase related protein 1)
- PNLIPRP2 (pancreatic lipase related protein 2 (gene/pseudogene))
- PNLIPRP3 (pancreatic lipase related protein 3)
- PNPLA2 (patatin like domain 2, triacylglycerol lipase)
- PNPLA3 (patatin like domain 3, 1-acylglycerol-3-phosphate O-acyltransferase)
- PNPLA4 (patatin like domain 4, phospholipase and triacylglycerol lipase)

Set: TG(16:0/18:1(9Z)/20:0)[iso6]
Link: http://www.hmdb.ca/metabolites/HMDB05381
